Organism: Homo sapiens
Source: ENCORI (starBase), predicted sites supported by Argonaute CLIP-seq

Targets (1076):
DESI2, SLC7A1, ERGIC1, TGS1, DENND5B, ZNF384, UBIAD1, COA7, IGF2, SMS, ZNF689, PPM1B, FLRT2, TRIM25, MNT, PPFIA2, PEBP1, CAPZA2, RAB12, STARD7, DLD, EMP1, KIDINS220, TSC1, TTC3,
TCERG1, ORAI2, PCDHGA10, AHNAK, ZFYVE26, SPPL2B, PCDHGB7, CEP85, ZBTB10, LRIG2, MTDH, CALM1, MED13L, UTP6, TOB1, WSB2, TNFRSF1A, PRPF40A, AL358113.1, PDP1, VMA21, IL1RAP, TANC2, RC3H1, ZNF587,
CDC42EP3, PAXX, ZNF48, KIAA0408, CDC42, SZRD1, SHANK3, MACF1, SPIRE1, RTL6, SRL, TLE5, TEAD1, RPS23, ERLIN1, FOXO3, PCNX3, AC073508.2, RGS1, PTPRN, TMBIM6, SNX30, PCDHGB6, PAK2, RAB3B,
CCDC86, FAM219A, FNBP1, IFNGR2, CLDN1, KCTD2, DAPK1, PMP2, INPP5B, TTL, ATP2B4, GRB10, VCF1, USO1, NFATC2IP, KIAA0930, MPHOSPH6, SF3B1, FAM168B, YES1, PCDHGA8, CIRBP, CHP1, G3BP2, SPTBN2,
RTN4, ABCC9, RAD54L2, KPNA6, PBDC1, THAP5, SESN2, AIMP2, ATF3, B4GALT1, AUH, ANKRD17, DNM3, TMEM18, AC027644.4, WAC, TOM1L2, NRSN1, ITGA1, CDIPT, PLCH1, FASTK, SLC39A6, THSD4, FRS2,
MTHFD2, TICRR, CDS1, PCDHGA2, ZNF721, SEPTIN9, LCLAT1, HDGF, FAM8A1, SNX16, SLC25A12, PHF3, NECTIN1, CHML, SERP1, GNB4, DDI2, SOCS4, TBC1D16, KCNJ9, PREPL, AP3M1, WDR48, OPA1, GLCCI1,
RPS21, MXD1, ANKRD50, NR2C2, PTCH1, SURF6, BSG, PSMG3, SCN3B, STRN4, TAF5L, PTCD3, POLK, PRRC2C, PDXK, PEAK1, ZFHX3, RAB31, MMP14, CD59, EPS8, NOC2L, AL358472.7, HECA, ZNF317,
RB1CC1, TBC1D13, HOXA3, TRIM4, NCOA3, STC2, CHST15, MCFD2, RELA, RASL10B, TSR1, PINK1, NOCT, MEGF8, HUS1, RAB36, WDR26, TJP2, RPA1, GANAB, SLC9A8, TNPO2, GOLGB1, PCDHGB5, RBM26,
HS2ST1, CRCP, ABCF2, HABP4, RAP2A, MAP3K7, NRIP1, C21orf91, GATAD1, TBL1X, TBC1D9, RNF4, MYO5A, CSNK1E, GPATCH4, LGALSL, RAB11FIP5, PCGF5, ATP6V0E2, ARL2, NFAT5, SLC71A1, TMEM130, ZBTB39, STBD1,
LYRM7, GREM1, ADCY6, BAK1, TBC1D12, HPCA, ZCCHC14, RNF111, RAC1, TUSC2, THEM6, MASTL, IMPACT, PARP14, USP34, FOXJ2, ZNF791, MPP1, REEP5, NF2, FNIP1, DEGS1, CDC50A, SOWAHC, SMARCA2,
CYB5A, KLF9, PGRMC2, TNS1, THBS1, EDEM1, CASP3, RUNX3, NAA30, NHERF1, MECP2, NET1, GJA1, QSOX2, CD83, CSGALNACT2, RAPGEF5, SMAD9, KRI1, KIF21A, AC132217.2, FBXW11, ABAT, CTCF, GXYLT1,
MGAT4B, CACNB2, AC004922.1, TBL1XR1, MEF2C, PAN3, SLF2, NEDD4, TMEM123, MTSS1, PTPN11, TRAM2, RABGAP1, MAN1A2, NABP2, CENPF, ACVR2B, ZFAND3, XRCC5, CMTM4, MRPL19, ELL, MAP9, ANXA2, STX3,
SLC25A37, SPRED2, ZNF620, DCUN1D3, RASSF2, SIAH2, TECPR2, RTL10, MINPP1, HTRA1, CSTF2T, ZNF12, VPS4A, DYNC1LI2, INO80, ZNF148, VAPB, ADAR, MIB1, RAD23B, LTAP1, PBRM1, PAPSS1, CNPY3, CMPK1,
ENSA, PDPR, KRT7, SLC7A11, ASL, TRIO, IL6ST, ARB2A, JPT2, MRC1, PRKACA, ZCCHC2, NAP1L1, CHIC1, RETREG2, PLEKHA2, EXOC8, SIK2, BTBD6, CARD8, DYNLT1, YAP1, PSPC1, CIPC, ARPC1A,
MSN, TRPC4AP, GLI3, SV2B, ILRUN, FAM32A, RPS6KA3, TPM1, SMYD1, GABRG2, XPO4, UBE2K, SLC1A2, COL6A3, UPF3A, XIRP1, CCND2, SNX27, TAF5, LIFR, RCOR1, CABLES1, FNDC3B, MEGF10, LYSMD3,
C1orf198, NFIB, GYG2, PUM2, C9orf78, SECISBP2L, H2AZ2, RNF20, ARHGEF12, AP5Z1, MED1, MON2, FOXJ3, PRDM1, SMC4, PKP4, SELENON, ARL5A, COA4, BAG5, SMAP2, CREB1, WBP1L, ZG16B, KMT5B,
RPL15, H1-0, DCAF16, PAWR, CD44, HMGB2, TNFRSF10B, WDR37, GGCT, ATP6V1B2, SAMD4B, ADIPOR2, APH1A, RAB6A, SLC11A2, HIF1AN, YOD1, AMD1, PDE4DIP, KLHDC10, SIRAL2, PPP5C, PCDHGA5, GDAP1, SLC38A1,
MGAT4A, GNA13, CMIP, RPL34, LEPROTL1, TGFB2, LIMK2, SPRY4, SFXN5, LRRC8A, PPM1H, HSPD1, EHD4, YWHAB, C19orf12, CDC25A, USP25, SYAP1, DDAH1, FOXN3, CDK14, TGOLN2, PTTG1IP, IGF2BP1, NAT14,
LYPD3, AL096711.2, ADCY1, LPGAT1, TRIP12, KMT2A, PGAP1, MARK1, SCMH1, SLC9A1, FAM76B, NES, PCDHGA6, PHF13, USP37, TTC19, M6PR, INSIG1, NLGN2, PAICS, NRBP1, CYB561D2, PAQR3, ITGB3, UQCR10,
RHOBTB3, AIDA, GSE1, HNRNPUL2, S100B, MSL2, DIXDC1, COL1A1, UBA52, CYREN, PCDHGC5, KDM2A, IFNLR1, RCAN2, CCDC43, MTR, LDLRAD3, CTNNBIP1, RNF145, CEMIP2, TNS3, RPL23A, SH2B3, PHACTR2, CHMP3,
GMFB, LARS2, ATP5PB, PRPF3, RPS6KB1, BBC3, ECT2, GNAI1, GRHL1, TAF8, OGFOD2, TNPO1, LAMTOR4, TRA2A, MICALL1, KIFBP, HDLBP, B3GAT3, SLC9A6, ZDHHC9, DCAF12, CDR2L, XIAP, CPEB4, EEIG2,
AGTRAP, ARPC5, ASAH1, WNK1, SAMD8, IL16, RBM8A, CNBP, ELF1, CHD1, RSPH3, TIMCC, ARHGEF11, CD2AP, CERK, ABI2, KMT2C, EPN1, IL24, SIPA1L3, PTPRJ, PPIA, ZDHHC2, PSME3, AIFM1,
RBM33, MYSM1, ASAP1, GPT2, ANKRD46, NOP2, SAMTOR, NXPE3, CNTN2, SRGAP1, LARP4B, PRR11, CBL, PCDHGB1, CHERP, RAP1GAP2, SIN3A, KIF1B, RER1, MAML2, HIP1, FOXO1, GGA2, BTBD7, SLC39A14,
SLC35B4, SLC39A1, ERMN, GABPA, UHMK1, POPDC1, MMS22L, GPATCH8, FUBP3, CREB3L2, ITGA10, AHCYL1, SLC29A2, CDKN1A, CCSER2, DENND11, ARL13B, KCTD15, IGFBP3, NPLOC4, NUP62, DENR, SCN1A, SEPTIN10, PRRG1,
ADARB1, GNS, NFIL3, RAPH1, PLEKHN1, WDR41, EPDR1, CNIH4, ARHGAP32, ACIN1, CCPG1, ATF2, BUB3, TXLNA, AKAP10, NIPAL3, DNAJB4, TMED10, FOXP1, MFSD6, ZNF609, MLLT6, RALYL, KMT2D, ABHD17B,
SERTAD2, ZBTB34, WDR36, SEMA5A, EDC4, PCBP2, PLAGL2, SYN2, ACSL3, EPS15, CLCN6, MTCH1, GPR107, GPALPP1, EEF2K, PCDHGB4, MAP2, YEATS2, ZBTB7B, PSMA4, DNAJB6, ERO1A, HS6ST2, SNX12, SEMA4B,
SLC17A5, ATP2B3, MYPN, TTC38, SMAD1, ONECUT2, RRM2B, ZNF264, NAA50, AGPS, ARHGAP12, FAM13A, FAM199X, TIA1, WDR44, IRF1, DAG1, SEMA4D, PDGFB, USP14, FAM47E-STBD1, TWF1, IDH2, HADHA, DCTN3,
ACER3, PCDH9, AMBRA1, LBH, ZNF839, BNIP3L, RGL1, ZMIZ1, ZXDC, TMEM184A, ACTR1B, TTPAL, RBBP5, SLC43A3, QKI, PRP4K, UNKL, TSPYL2, LAPTM4B, SYNCRIP, C1GALT1C1, ARLN, USP46, NDRG1, PCDHGC4,
NUP160, ARFGEF3, TEAD3, AGO3, PCNA, SAMD4A, LSM12, AMMECR1, BTBD3, RCN2, DFFA, LCOR, CPD, BCL7A, ATP6V1C1, TOR1AIP1, CDS2, AFF4, GPCPD1, NCS1, INPP5F, ATXN7L3B, FAM3C, TRIM37, SSH2,
MARCKS, PCDHGA1, CCDC112, CPEB2, OGG1, MAPK1, SOX1, SELENOS, ARSG, DST, MYCT1, AC118553.2, TLCD5, HIC2, CHURC1, CAPN7, BTN2A1, NOVA1, ATOSB, CDC25B, PHF20, TFPI, RBM12, SLC7A6, PYCR2,
NPEPPS, SH3GLB1, TP53RK, SERINC3, DAZAP2, FRMD6, PPM1K, ZMYND11, ASAP2, STK35, MTREX, STXBP5, TENT5C, DBNL, SURF4, ACTC1, TRAF7, AK5, IDI1, MAML1, MGLL, GALNT10, PCYOX1, WASHC4, EEIG1,
HMGCR, CDV3, ANTXR1, MYO9B, MEGF9, PCDHGA4, TJAP1, RFC1, HS6ST1, UBXN4, CREBRF, SLC22A17, CDK6, PCDHGB3, NUP155, FRYL, DCTN5, EDEM3, TPM3, ATP1B1, SIGMAR1, EIF4E3, JARID2, TMED1, CYTH3,
PAIP2, SP1, CKS2, CNTNAP2, E2F3, PGAM1, FBXO34, IGFBP4, GABRA4, POLD3, PCDHGA3, BCL2, OSBPL1A, CCNF, AP2B1, MAPK1IP1L, SORT1, GALC, USP32, RNF14, CS, PPP1R15A, CACUL1, NSD2, ABHD6,
LOX, CCNY, PDE4A, CMTM6, SMARCE1, FERMT2, PPHLN1, MARCHF6, GMEB2, ARID2, SNIP1, SOX4, FZD5, ARCN1, ITM2C, PTMA, TARS1, RANBP6, BRD4, SATB1, RIPOR1, PCDHGA11, ACADSB, DPF2, C1orf174,
ZNF598, NOP9, RTN3, STK4, TNRC6A, GATA6, ANKRD29, BNIP2, KLF3, ATRAID, ZXDB, PMEPA1, RPGR, KLHL3, NEK7, PPP6R3, RUBCN, SPTBN1, UBE2H, CDCA8, TMOD3, KIF5B, CNPY4, NUP153, MAP6,
ALCAM, KRIT1, SCRN1, ENC1, PSRC1, RRM2, SH3PXD2A, HSPA12A, ZFC3H1, DCP2, ESYT2, RNF34, TBC1D5, VPS28, NOM1, ZC3HAV1, MRPS27, RAB5C, XPC, RNPS1, BTG2, UBE2L3, FAM222B, BAG1, UBAC2,
GLUD1, CCDC14, ABL1, CD46, B4GAT1, SRRM2, PKN2, CAVIN2, STX16, RGMB, ZC3H14, DHFR, HEG1, DNAJC5, AGPAT5, GOLGA8A, RAB14, EZR, RNF38, FAF2, GBF1, YWHAG, RABGEF1, UBN2, IBA57,
SLC25A24, LIMS1, SPRTN, AP000944.5, HIVEP2, SLC30A3, AC006064.6, SPOPL, WARS1, ZPR1, ATP2A2, SRSF6, C3orf52, MCM10, SLC7A2, DENND4A, SNX19, AC068547.1, YTHDF2, AKIRIN1, MAP4, SPOCK3, SPRED1, COL7A1, LIMD2,
UBE2Z, ATAD1, ZKSCAN8, WDR47, HYCC2, GNG12, SETD2, EEF1AKMT2, PTPRF, LBR, PCDHGA12, SFT2D3, SLC39A10, AAK1, BLOC1S6, RCC1L, CPEB3, IGFBP5, SH3KBP1, CHST3, KBTBD2, ELOVL4, SMARCD2, ZNF713, PIAS3,
SPATA2, TMED8, DLG1, HERC1, PTPA, IGF1R, GNB1, FZD3, MGAT5, CAB39, FAM107B, SYNJ1, TMEM128, CDC42EP2, RFC3, MAGEA12, TXN2, KIF1A, TRPC1, DHCR24, NFIA, AHCTF1, ELAVL2, DHRS13, RNF185,
SUN1, MLLT1, ATP8A1, FZD4, ADAM19, TMUB2, SLC30A7, RPS6KA5, CBLN2, KRT80, NUDT21, THRB, RHOT1, CYB5D1, PAPOLA, SMARCC1, TTN, BRWD1, KLF10, NCOA5, TGM2, FKTN, PCDHGA9, ATXN1L, MFN1,
WDR43, USP33, MDM4, NBPF15, PBX1, PIP4K2C, MLEC, RCC2, SFXN1, DENND4B, AFF1, UBE2D3, PPP1R3C, SCD, PURB, SLC36A1, UTY, CTTN, EPHA5, STXBP1, ETF1, ZKSCAN1, HP1BP3, JAM3, MAGEA4,
TAOK1, REXO1, PPP4R3B, PCDHGB2, AK4, SGK1, TOMM40L, NFYA, PDGFC, CRIM1, ZBTB4, UQCRB, GOLGA8B, SEC61A1, GATD1, ZSWIM4, UBQLN1, MTURN, FNBP1L, RPL28, GNAI3, RAB22A, PCDHGA7, PCDHGC3, SYT4,
AQP3

microRNA: hsa-miR-345-5p
